Cell type: Osteoclast, Periodontium
Species: Homo sapiens
Database: CellMarker 2.0
Cell Ontology: CL:0000092
Papers: Single-cell RNA landscape of the osteoimmunology microenvironment in periodontitis. Theranostics 2022 (PMID 35154475)
Tissue: Periodontium
Condition: normal

Marker genes (1):
- ACP5 (acid phosphatase 5, tartrate resistant): experiment (PMID 35154475)
